# METTL22

Organism: Homo sapiens
Source: miEAA, miRTarBase mature

microRNAs (20):
hsa-miR-4648 hsa-miR-6764-5p hsa-miR-6770-5p hsa-miR-6840-3p hsa-miR-4726-3p hsa-miR-1302 hsa-miR-194-3p hsa-miR-498-5p hsa-miR-4524a-3p hsa-miR-4306 hsa-miR-7107-5p hsa-miR-4428 hsa-miR-4298 hsa-miR-1281 hsa-miR-376c-3p hsa-miR-4644 hsa-miR-185-5p hsa-miR-1234-3p hsa-miR-1915-3p hsa-miR-20a-5p
